Disease: vestibular disease
Species: Rattus norvegicus
Database: Alliance of Genome Resources disease annotations
Description: An inner ear disease that is located in the vestibular system.
Identifier: DOID:3426
Synonyms: vertigo, vestibular disorder; vestibular diseases
Parent terms: is a inner ear disease
Child terms with annotated genes: enlarged vestibular aqueduct (4); Kabuki syndrome (2); Bilateral Vestibulopathy (1); Vertigo (17)
Evidence codes: IEA electronic annotation

Associated genes (1):
- Kcna10 (potassium voltage-gated channel subfamily A member 10): implicated via orthology, IEA based on Kcna10 (Mmu)

Further genes annotated to more specific terms (24):
RT1-S3, Rfc1, RT1-A1, Atp6v1b1, Hspa1a, RT1-Db2, Slc26a4, Mthfr, RT1-CE14, RT1-M10-ps4, RT1-M2, Kdm6a, RT1-CE2, Kcnj10, RT1-Db1, RT1-CE16, RT1-CE11, Aqp4, Foxi1, Kmt2d, H2-m10.6l, Ptpn22, RT1-CE1, RT1-A2
